# ADP transport

Organism: Dictyostelium discoideum
Source: Gene Ontology annotations
Aspect: biological process
Evidence codes: IEA electronic annotation; ISS sequence or structural similarity

The directed movement of ADP, adenosine diphosphate, into, out of or within a cell, or between cells, by means of some agent such as a transporter or pore.

Genes annotated directly (2):
- ancA (ADP/ATP translocase): acts upstream of or within, ISS PMID:10092866
- mcfQ (mitochondrial substrate carrier family protein): involved in, IEA

Identifier: GO:0015866
Parent terms: is a purine ribonucleotide transport; is a adenine nucleotide transport
Child terms with annotated genes: mitochondrial ADP transmembrane transport (1)
